# GW461484A

Organism: Homo sapiens
Source: Probes & Drugs

Targets (69):
- AAK1 (AP2 associated kinase 1): inhibitor; biochemical pActivity 6.12
- ABL1 (ABL proto-oncogene 1, non-receptor tyrosine kinase): inhibitor; biochemical pActivity 5.91
- ABL2 (ABL proto-oncogene 2, non-receptor tyrosine kinase): inhibitor; biochemical pActivity 6.24
- ACVR1B (activin A receptor type 1B): inhibitor; biochemical pActivity 6.16
- ATM (ATM serine/threonine kinase): inhibitor; biochemical pActivity 6.58
- ATR (ATR checkpoint kinase): inhibitor; biochemical pActivity 6.08
- BCR (BCR activator of RhoGEF and GTPase): inhibitor; biochemical pActivity 6.26
- BMP2K (BMP2 inducible kinase): inhibitor; biochemical pActivity 5.72
- BTK (Bruton tyrosine kinase): inhibitor; biochemical pActivity 6.1
- CAMKK2 (calcium/calmodulin dependent protein kinase kinase 2): inhibitor; biochemical pActivity 5.93
- CDK10 (cyclin dependent kinase 10): inhibitor; biochemical pActivity 5.85
- CDK7 (cyclin dependent kinase 7): inhibitor; biochemical pActivity 6.54
- CHEK1 (checkpoint kinase 1): inhibitor; biochemical pActivity 5.73
- CIT (citron rho-interacting serine/threonine kinase): inhibitor; biochemical pActivity 5.67
- CLK1 (CDC like kinase 1): inhibitor; biochemical pActivity 6.26
- CSK (C-terminal Src kinase): inhibitor; biochemical pActivity 6.05
- CSNK1A1 (casein kinase 1 alpha 1): inhibitor; biochemical pActivity 5.89
- CSNK1D (casein kinase 1 delta): inhibitor; biochemical pActivity 6.9; cellular pActivity 6.64
- CSNK1E (casein kinase 1 epsilon): inhibitor; biochemical pActivity 6.17; cellular pActivity 6.11
- CSNK2A1 (casein kinase 2 alpha 1): inhibitor; biochemical pActivity 5.81
- CSNK2A2 (casein kinase 2 alpha 2): inhibitor; biochemical pActivity 5.65
- CSNK2A3 (casein kinase 2 alpha 3): inhibitor; biochemical pActivity 5.81
- EPHA1 (EPH receptor A1): inhibitor; biochemical pActivity 6.19
- EPHA2 (EPH receptor A2): inhibitor; biochemical pActivity 6.12
- EPHA4 (EPH receptor A4): inhibitor; biochemical pActivity 6.26
- EPHA5 (EPH receptor A5): inhibitor; biochemical pActivity 6.37
- EPHB1 (EPH receptor B1): inhibitor; biochemical pActivity 6.42
- EPHB2 (EPH receptor B2): inhibitor; biochemical pActivity 6.47
- EPHB3 (EPH receptor B3): inhibitor; biochemical pActivity 5.71
- EPHB4 (EPH receptor B4): inhibitor; biochemical pActivity 6.56
- ERCC2 (ERCC excision repair 2, TFIIH core complex helicase subunit): inhibitor; biochemical pActivity 6.67
- FER (FER tyrosine kinase): inhibitor; biochemical pActivity 6.59
- FLT4 (fms related receptor tyrosine kinase 4): inhibitor; biochemical pActivity 5.88
- FRK (fyn related Src family tyrosine kinase): inhibitor; biochemical pActivity 6.05
- FYN (FYN proto-oncogene, Src family tyrosine kinase): inhibitor; biochemical pActivity 5.93
- GAK (cyclin G associated kinase): inhibitor; biochemical pActivity 6.5
- GSK3A (glycogen synthase kinase 3 alpha): inhibitor; biochemical pActivity 6.36
- GSK3B (glycogen synthase kinase 3 beta): inhibitor; biochemical pActivity 6.31
- HCK (HCK proto-oncogene, Src family tyrosine kinase): inhibitor; biochemical pActivity 6.12
- LCK (LCK proto-oncogene, Src family tyrosine kinase): inhibitor; biochemical pActivity 6.14
- LYN (LYN proto-oncogene, Src family tyrosine kinase): inhibitor; biochemical pActivity 5.99
- MAPK14 (mitogen-activated protein kinase 14): inhibitor; biochemical pActivity 6.33; cellular pActivity 7.36
- MAPKAPK2 (MAPK activated protein kinase 2): inhibitor; biochemical pActivity 6.24
- MTOR (mechanistic target of rapamycin kinase): inhibitor; biochemical pActivity 6.24
- NUAK1 (NUAK family kinase 1): inhibitor; biochemical pActivity 5.8
- PAK4 (p21 (RAC1) activated kinase 4): inhibitor; biochemical pActivity 6.05
- PHKG2 (phosphorylase kinase catalytic subunit gamma 2): inhibitor; biochemical pActivity 5.8
- PIP4K2C (phosphatidylinositol-5-phosphate 4-kinase type 2 gamma): inhibitor; biochemical pActivity 5.81
- PKN1 (protein kinase N1): inhibitor; biochemical pActivity 5.7
- PKN3 (protein kinase N3): inhibitor; biochemical pActivity 5.86
- PLK4 (polo like kinase 4): inhibitor; biochemical pActivity 6.37
- PRKAA1 (protein kinase AMP-activated catalytic subunit alpha 1): inhibitor; biochemical pActivity 6.11
- PRKAA2 (protein kinase AMP-activated catalytic subunit alpha 2): inhibitor; biochemical pActivity 5.74
- PRKACA (protein kinase cAMP-activated catalytic subunit alpha): inhibitor; biochemical pActivity 5.72
- PRKAG1 (protein kinase AMP-activated non-catalytic subunit gamma 1): inhibitor; biochemical pActivity 6.25
- PRKAG2 (protein kinase AMP-activated non-catalytic subunit gamma 2): inhibitor; biochemical pActivity 6.38
- PRKD3 (protein kinase D3): inhibitor; biochemical pActivity 5.68
- PTK2 (protein tyrosine kinase 2): inhibitor; biochemical pActivity 6.34
- PTK2B (protein tyrosine kinase 2 beta): inhibitor; biochemical pActivity 6.45
- PTK6 (protein tyrosine kinase 6): inhibitor; biochemical pActivity 6.06
- RET (ret proto-oncogene): inhibitor; biochemical pActivity 6.17
- RPS6KA3 (ribosomal protein S6 kinase A3): inhibitor; biochemical pActivity 5.71
- RPS6KA6 (ribosomal protein S6 kinase A6): inhibitor; biochemical pActivity 6.61
- SIK2 (salt inducible kinase 2): inhibitor; biochemical pActivity 6.16
- SRC (SRC proto-oncogene, non-receptor tyrosine kinase): inhibitor; biochemical pActivity 6.23
- TNK1 (tyrosine kinase non receptor 1): inhibitor; biochemical pActivity 6.55
- TNK2 (tyrosine kinase non receptor 2): inhibitor; biochemical pActivity 6.48
- YCK2: biochemical pActivity 6.96; cellular pActivity 7.54
- YES1 (YES proto-oncogene 1, Src family tyrosine kinase): inhibitor; biochemical pActivity 6.26
